GO term: nucleokinesis involved in cell motility in cerebral cortex radial glia guided migration
Species: Bos taurus
Database: Gene Ontology annotations
Description: The microtubule-mediated movement of the nucleus that is required for the movement of cells along radial glial fibers as a component of the process of cerebral cortex glial-mediated radial cell migration.
Identifier: GO:0021817
Synonyms: nucleokinesis involved in cell locomotion in cerebral cortex glial-mediated radial migration
Parent terms: is a nuclear migration along microtubule; part of modulation of microtubule cytoskeleton involved in cerebral cortex radial glia guided migration
Aspect: biological process
Evidence codes: IEA electronic annotation

Genes annotated directly (1):
- SUN2 (Sad1 and UNC84 domain containing 2): involved in, IEA
